# regulation of miRNA metabolic process

Organism: Gallus gallus
Source: Gene Ontology annotations
Aspect: biological process
Evidence codes: IEA electronic annotation

Any process that modulates the frequency, rate or extent of miRNA metabolic process.

Genes annotated directly (2):
- RC3H1 (ring finger and CCCH-type domains 1): involved in, IEA
- RC3H2 (ring finger and CCCH-type domains 2): involved in, IEA

Further genes annotated to more specific terms (51):
- A0A8V0YHD2
- A0A8V0YNK0
- AR (androgen receptor)
- ATOH8 (atonal bHLH transcription factor 8)
- BMP2 (bone morphogenetic protein 2)
- BMP4 (bone morphogenetic protein 4)
- BMPR1A (bone morphogenetic protein receptor type 1A)
- EGFR (epidermal growth factor receptor)
- ESR1 (estrogen receptor 1)
- ETS1 (v-ets avian erythroblastosis virus E26 oncogene homolog 1)
- FOS (Fos proto-oncogene, AP-1 transcription factor subunit)
- GATA2 (GATA binding protein 2)
- GATA3 (GATA binding protein 3)
- GATA4 (GATA binding protein 4)
- GNL3 (G protein nucleolar 3)
- HIF1A (hypoxia inducible factor 1 alpha subunit)
- HRAS (HRas proto-oncogene, GTPase)
- IL10 (interleukin 10)
- JUN (Jun proto-oncogene, AP-1 transcription factor subunit)
- MKL2 (MKL1/myocardin like 2)
- MYB (MYB proto-oncogene, transcription factor)
- MYC (v-myc avian myelocytomatosis viral oncogene homolog)
- NCOR1 (nuclear receptor corepressor 1)
- NCOR2 (nuclear receptor corepressor 2)
- NFATC3 (nuclear factor of activated T-cells 3)
- NFIB (nuclear factor I B)
- NFKB1 (nuclear factor kappa B subunit 1)
- NGFR (nerve growth factor receptor)
- NOTCH2 (notch 2)
- NR3C1 (nuclear receptor subfamily 3 group C member 1)
- PAPD4 (poly(A) RNA polymerase D4, non-canonical)
- PAX6 (paired box 6)
- PNPT1 (polyribonucleotide nucleotidyltransferase 1)
- PPARA (peroxisome proliferator activated receptor alpha)
- PRL (prolactin)
- RARA (retinoic acid receptor alpha)
- REST (RE1 silencing transcription factor)
- SMAD6 (SMAD family member 6)
- SMARCA4 (SWI/SNF related, matrix associated, actin dependent regulator of chromatin, subfamily a, member 4)
- SOX9 (SRY-box 9)
- SREBF1 (sterol regulatory element binding transcription factor 1)
- SREBF2 (sterol regulatory element binding transcription factor 2)
- SRF (serum response factor)
- STAT3 (signal transducer and activator of transcription 3)
- TERT (telomerase reverse transcriptase)
- TGFB2 (transforming growth factor beta 2)
- TWIST1 (twist family bHLH transcription factor 1)
- WT1 (Wilms tumor 1)
- YY2 (YY2 transcription factor)
- ZC3H12A (zinc finger CCCH-type containing 12A)
- ZSWIM8 (zinc finger SWIM-type containing 8)

Identifier: GO:2000628
Synonyms: regulation of microRNA metabolic process
Parent terms: is a regulation of RNA metabolic process
Regulates: regulates miRNA metabolic process
Child terms with annotated genes: regulation of miRNA transcription (45); regulation of miRNA catabolic process (4); negative regulation of miRNA metabolic process (15); positive regulation of miRNA metabolic process (39)
